Organism: Mus musculus
Source: CellMarker 2.0
Tissue: Eye
Condition: normal

Marker genes (3):
- Ccnd1 (cyclin D1): experiment (PMID 33984282)
- Itgb1 (integrin beta 1 (fibronectin receptor beta)): experiment (PMID 33984282)
- Itgb4 (integrin beta 4): experiment (PMID 33984282)

Cell type: Basal cell, Eye
Cell Ontology: CL:0000646
Papers: Discrete limbal epithelial stem cell populations mediate corneal homeostasis and wound healing. Cell stem cell 2021 (PMID 33984282)
